cone-rod dystrophy 13
Homo sapiens, Rat Genome Database disease ontology annotations

A cone-rod dystrophy that has material basis in mutation in the RPGRIP1 gene on chromosome 14q11.2.

Identifier: DOID:0111016
Synonyms: cone-rod dystrophy 4; CORD13
Parent terms: is a cone-rod dystrophy; is a retinitis pigmentosa
Evidence codes: EXP inferred from experiment; IAGP association of genotype and phenotype

Genes annotated directly (1):
- RPGRIP1 (RPGR interacting protein 1): EXP from CTD; IAGP from ClinVar; IAGP from OMIM; 18 more
